MP:0005280 abnormal fatty acid level
Mus musculus, Enrichr library MGI Mammalian Phenotype 2017

Set type: genes associated with a phenotype

Genes (10):
- Agpat2 (1-acylglycerol-3-phosphate O-acyltransferase 2)
- Cyp4v3 (cytochrome P450, family 4, subfamily v, polypeptide 3)
- Elovl4 (ELOVL fatty acid elongase 4)
- Elovl6 (ELOVL fatty acid elongase 6)
- Hadh (hydroxyacyl-Coenzyme A dehydrogenase)
- Lrp6 (low density lipoprotein receptor-related protein 6)
- Cd36 (CD36 molecule)
- Slc20a1 (solute carrier family 20, member 1)
- Slc27a1 (solute carrier family 27 (fatty acid transporter), member 1)
- Tlr4 (toll-like receptor 4)
